# AP3D1

Organism: Homo sapiens
Source: miEAA, NPInter mature

microRNAs (42):
hsa-miR-1-3p hsa-miR-10a-3p hsa-miR-136-3p hsa-miR-154-3p hsa-miR-185-3p hsa-miR-190a-5p hsa-miR-190b-5p hsa-miR-194-5p hsa-miR-206 hsa-miR-2116-3p hsa-miR-214-3p hsa-miR-296-3p hsa-miR-30a-3p hsa-miR-30b-3p hsa-miR-30c-1-3p hsa-miR-30c-2-3p hsa-miR-3183 hsa-miR-3184-3p hsa-miR-3192-5p hsa-miR-379-3p hsa-miR-380-3p hsa-miR-411-3p hsa-miR-423-5p hsa-miR-425-3p hsa-miR-4306
hsa-miR-452-3p hsa-miR-466 hsa-miR-485-3p hsa-miR-487a-3p hsa-miR-499a-3p hsa-miR-503-5p hsa-miR-514a-3p hsa-miR-514b-3p hsa-miR-548p hsa-miR-549a-3p hsa-miR-579-3p hsa-miR-590-3p hsa-miR-593-3p hsa-miR-613 hsa-miR-615-3p hsa-miR-744-3p hsa-miR-888-3p
